Set: CHSA8926
Species: Homo sapiens
Database: Harmonizome dataset Sanger Dependency Map Cancer Cell Line Proteomics
Description: cell line derived from -666 (Catalogue of Somatic Mutations In Cancer)
Link: https://cellmodelpassports.sanger.ac.uk/passports/SIDM00176
Set type: cell line
Association: gene-cell line associations by differential expression of genes across cell lines
Measurement: protein expression by mass spectrometry

Higher abundance (99):
ACTBL2, AIDA, ANKH, AP2A1, AP2B1, AP2S1, ARMCX4, ARSA, ARSB, ASPH, ATP2B3, BAG1, BNIP3L, CABP7, CALD1, CALU, CNPY4, CPQ, CTSB, CUL3, CYB5R3, EHD2, EPN1, ERLIN2, ESYT2,
EXOC3, EXOC6B, FBLN1, FERMT2, FGB, FKBP10, FKBP9, FN1, FN3KRP, GBE1, GORASP2, GPC6, GPX8, GTPBP10, GYS1, HELZ, HSPG2, KIF20B, LAMTOR2, LOC100131795, MAN1B1, MAP1A, MAP1S, MBNL1, MSK32,
MTFMT, MVB12A, MYDGF, MYH11, MYH14, MYH9, MYL6, NCLN, NDUFA9, NEXN, NPHS1, NSUN4, OXLD1, P4HA1, PARVB, PDLIM2, PDLIM5, PDLIM7, PEX11B, PGRMC2, PICALM, PLAUR, PLOD1, PLOD2, PPL,
PPP1R18, PUM1, PVR, RAB23, RAB2A, RMDN1, RPAP1, RRAS, SIPA1, SLC12A9, SLMAP, SPECC1L, STBD1, STX12, TAGLN, TMX3, TOR1B, TPM2, TPM4, TSC2, TXNDC12, UPF3B, VASP, WDR74

Lower abundance (98):
AASDHPPT, ACACA, AKAP1, ALYREF, ARHGAP18, ATP6V1F, ATPAF1, BAIAP2L1, CAB39L, CDC123, CDCA8, CENPC, CHTOP, CLUH, COMMD9, COX5B, COX6C, COX7A2, COX7C, CRNKL1, CWC15, DDX20, DNTTIP2, DRG2, EFCAB5,
EXOSC7, FDPS, FYCO1, GATB, GET4, HIP1, ISCA1, LEO1, LOC105371745, LOC105373961, LRWD1, LSM5, MED20, MFAP1, MMAB, MORF4L1, MRPL1, MRPL21, MRPL27, MRPL38, MT-CO2, MYEF2, NCBP2, NDUFA2, NDUFA5,
NDUFA6, NDUFB3, NDUFB4, NDUFS1, NDUFS3, NDUFS8, PATL1, PCIF1, PHIP, PINX1, PLAG1, POLD2, PRPF38A, PRR14, PTRHD1, RBM14, RBM15B, RBM8A, RGS10, RNPS1, ROBO1, RPRD2, SFPQ, SMARCA1, SPG7,
SRSF3, STARD7, STK4, STX8, SUPT6H, SURF6, TERF2IP, TGFBR2, TOP1, TPP2, TPRKB, TYK2, UBE2A, UBR7, UBXN7, USP13, USP39, USP47, WBP11, WDR37, WDR77, ZFAND6, ZMYND8
